BEND3P3 (Homo sapiens): relations recorded in curated interaction databases

BEND3P3 interacts with VIRMA (BioGRID) [PMID 29507755].